Organism: Mus musculus
Source: Mouse Genome Informatics, Mammalian Phenotype annotations of single-gene genotypes

Genes whose perturbation gives this phenotype (1):
- Tbx5 (T-box 5): Tbx5<tm1.1Jse>/Tbx5<+> PMID:15289437

Phenotype: abnormal right bundle morphology
any structural anomaly of the right branch of the atrioventricular bundle that separates just below the bundle of His, descends the septal wall of the right ventricle and connects to the terminal Purkinje fibers
Identifier: MP:0010567
Synonyms: abnormal right bundle of atrioventricular bundle; abnormal right crus of atrioventricular bundle; abnormal right ventricular bundle morphology
Parent terms: is a abnormal atrioventricular bundle morphology
